Organism: Homo sapiens
Source: Probes & Drugs

Targets (15):
- CTSB (cathepsin B): biochemical pActivity 5.37
- CTSD (cathepsin D): biochemical pActivity 9.31; cellular pActivity 7.0
- PSAP (prosaposin): biochemical pActivity 7.05
- CTSL (cathepsin L): biochemical pActivity 6.1
- PGA: biochemical pActivity 8.0
- PMII: inhibitor; biochemical pActivity 9.28
- TDP1 (tyrosyl-DNA phosphodiesterase 1): biochemical pActivity 4.1
- RECQL (RecQ like helicase): biochemical pActivity 4.5
- GAG-PRO: biochemical pActivity 4.64
- PMI: biochemical pActivity 9.05
- REN1: biochemical pActivity 5.06
- ADAM9 (ADAM metallopeptidase domain 9): biochemical pActivity 7.25
- PGA5 (pepsinogen A5): biochemical pActivity 7.23
- ERVW-4 (endogenous retrovirus group W member 4): biochemical pActivity 6.24
- CTSE (cathepsin E): biochemical pActivity 9.52; cellular pActivity 7.0

Compound: PEPSTATIN
